Organism: Drosophila melanogaster
Source: FlyBase gene groups

Members (2):
- Cdk12 (Cyclin-dependent kinase 12)
- CycK (Cyclin K)

Gene group: Cyclin k-cdk12 complex (CLNK-C12)
Identifier: FBgg0002118
